Organism: Homo sapiens
Source: Enrichr library PFOCR Pathways 2023
Set type: genes read from a pathway figure of a published paper
Resource: https://pfocr.wikipathways.org/

Genes (15):
ZNRF3, GSK3B, LGR5, CDC42, LRP6, NR1I4, RNF43, CA2, LRP5, APC, JUN, ATF2, DAAM1, RHOA, RAC1

Set: PMC7761926 F1
Study: PMC7761926
